Organism: Homo sapiens
Source: Gene Ontology annotations
Aspect: biological process
Evidence codes: IBA biological aspect of ancestor; IDA direct assay; IEA electronic annotation

Genes annotated directly (2):
- SMOX: involved in, IDA PMID:18422650; IBA; IEA
- PAOX (polyamine oxidase): involved in, IDA PMID:16354669; IEA

GO term: spermine catabolic process
The chemical reactions and pathways resulting in the breakdown of spermine, a polybasic amine found in human sperm, in ribosomes and in some viruses and involved in nucleic acid packaging.
Identifier: GO:0046208
Synonyms: spermine breakdown; spermine catabolism; spermine degradation
Parent terms: is a polyamine catabolic process; is a spermine metabolic process
